Gene list: eosinophil migration
Species: Homo sapiens
Database: Harmonizome dataset GO Biological Process Annotations 2015
Description: The movement of an eosinophil within or between different tissues and organs of the body. (Gene Ontology, GO_0072677)
Link: http://amigo.geneontology.org/amigo/term/GO:0072677
Set type: biological process

Genes (10):
CCL11 CCL13 CCL24 CCL3 CCL5 CCL7 EPX HRH1 LGALS3 SCG2
